Structure: wing vein
Species: Drosophila melanogaster
Database: Alliance of Genome Resources curated wild-type expression
Description: Wing veins are epidermal sclerotizations above hemolymph lacunae that run between the dorsal and the ventral wing surfaces and carry trachea and nerves. The two-dimensional pattern of wing veins is the result of the cuticular differentiation of stripes of epidermal cells on the wing blade, which can be contrasted with the two-dimensional pattern of sensory organs derived from discrete cells.
Identifier: FBbt:00004751
Parent terms: is a cuticular specialization; part of wing blade
Child terms with annotated genes: crossvein (12); longitudinal vein (30)

Genes expressed here (21):
- tay (tay bridge): (pupal stage, RNA in situ) PMID:24348264
- Delta (delta): (pupal stage P5(ii), immunohistochemistry) PMID:10952893; (prepupal stage P4, immunohistochemistry) PMID:10952893; 9 more
- bib (big brain): (third instar larval stage, immunohistochemistry) PMID:9367444
- Psn (Presenilin): (third instar larval stage, immunohistochemistry) PMID:19519249
- E(spl)mbeta-HLH (Enhancer of split mbeta, helix-loop-helix): (pupal stage, in situ reporter) PMID:15704120
- dpp (decapentaplegic): (prepupal stage P4, RNA in situ) PMID:9012523; (prepupal stage P4, in situ reporter) PMID:16980395; 7 more
- E(spl)m2-BFM (Enhancer of split m2, Bearded family member): (pupal stage P6, RNA in situ) PMID:10903170; (third instar larval stage, RNA in situ) PMID:10903170
- cv-2 (crossveinless 2): (pupal stage P6, RNA in situ) PMID:10952893; (pupal stage P6, in situ reporter) PMID:10952893; 1 more
- E(spl)malpha-BFM (Enhancer of split malpha, Bearded family member): (pupal stage P6, RNA in situ) PMID:10603347; (third instar larval stage, RNA in situ) PMID:10603347
- rho (rhomboid): (pupal stage, RNA in situ) PMID:8504935; (pupal stage P6, RNA in situ) PMID:11231065; 2 more
- LanB1 (LanB1): (pupal stage P7, immunohistochemistry) PMID:19906841
- Mad (Mothers against dpp): (pupal stage P6, immunohistochemistry) PMID:10952893
- bs (blistered): (pupal stage P6, immunohistochemistry) PMID:10952893
- vvl (ventral veins lacking): (pupal stage, immunohistochemistry) PMID:15704120
- Dll (Distal-less): (adult stage, in situ reporter) PMID:9303541
- Lpt (Lost PHDs of trr): (pupal stage, immunohistochemistry) PMID:23707261
- dsx (doublesex): (adult stage, in situ reporter) PMID:24991959
- Oct-TyrR (Octopamine-Tyramine receptor): (adult stage, in situ reporter) PMID:25743690
- shg (shotgun): (pupal stage P6, immunohistochemistry) PMID:17888420
- Tom (Twin of m4): (third instar larval stage, RNA in situ) PMID:11044604
- neur (neuralized): (pupal stage, in situ reporter); (pupal stage, in situ reporter) PMID:1381943

Further genes annotated to more specific terms (23):
ac, aos, arm, ChAT, cv-c, dpr1, dpy, ds, Gr28a, Gr28b, klu, kni, knrl, Mkp3, nan, nocte, nrm, per, rl, sc, smid, Ten-m, wg
